Disease: autosomal recessive spondylocostal dysostosis
Species: Homo sapiens
Database: GenCC gene-disease validity submissions
Identifier: MONDO:0010180

Genes (6):
- DLL3 (delta like canonical Notch ligand 3): supportive (autosomal recessive, Orphanet) PMID:20301771
- HES7 (hes family bHLH transcription factor 7): supportive (autosomal recessive, Orphanet) PMID:20301771
- LFNG (LFNG O-fucosylpeptide 3-beta-N-acetylglucosaminyltransferase): supportive (autosomal recessive, Orphanet) PMID:20301771
- MESP2 (mesoderm posterior bHLH transcription factor 2): supportive (autosomal recessive, Orphanet) PMID:20301771
- RIPPLY2 (ripply transcriptional repressor 2): supportive (autosomal recessive, Orphanet) PMID:25343988
- TBX6 (T-box transcription factor 6): supportive (autosomal recessive, Orphanet) PMID:27861764
